Organism: Mus musculus
Source: CellMarker 2.0
Tissue: Lymphoid tissue
Condition: normal

Marker genes (1):
- Cd44 (CD44 antigen): experiment (PMID 33643325)

Cell type: Effector CD8+ T cell, Lymphoid tissue
Cell Ontology: CL:0001050
Papers: Berberine Promotes Induction of Immunological Tolerance to an Allograft via Downregulating Memory CD8 + T-Cells Through Altering the Gut Microbiota. Frontiers in immunology 2021 (PMID 33643325)
